# posterior neural keel

Organism: Danio rerio
Source: Alliance of Genome Resources curated wild-type expression
Aspect: zebrafish anatomy

Posterior portion of the neural keel that gives rise to the posterior neural rod.

Genes expressed here (11):
- hoxb1b (homeobox B1b): (Gastrula:Bud, RNA in situ) PMID:22100263
- foxj1b (forkhead box J1b): (Segmentation:1-4 somites, RNA in situ) PMID:18956329; (Segmentation:5-9 somites, RNA in situ) PMID:18956329
- pcdh19 (protocadherin 19): (Segmentation:5-9 somites, RNA in situ) PMID:19757381
- ncam1b (neural cell adhesion molecule 1b): (Segmentation:1-4 somites, RNA in situ) PMID:11461158
- LOC101883808 (kelch domain-containing protein 1): (Gastrula:Bud, RNA in situ) PMID:33820883
- btbd6a (BTB domain containing 6a): (Segmentation:1-4 somites, RNA in situ) PMID:20080956
- zbtb16a (zinc finger and BTB domain containing 16a): (Segmentation:1-4 somites, RNA in situ) PMID:20080956
- syne2b (spectrin repeat containing, nuclear envelope 2b): (Segmentation:5-9 somites, RNA in situ) PMID:34222245; (Segmentation:1-4 somites, RNA in situ) PMID:34222245
- tshz3b (teashirt zinc finger homeobox 3b): (Gastrula:Bud, RNA in situ) PMID:20108322
- tenm4 (teneurin transmembrane protein 4): (Segmentation:10-13 somites, RNA in situ) PMID:10495292
- olig3 (oligodendrocyte transcription factor 3): (Segmentation:1-4 somites, RNA in situ) PMID:19425111; (Segmentation:5-9 somites, RNA in situ) PMID:19425111

Further genes annotated to more specific terms (174):
sb:cb81, wnt1, hoxb4a, foxd3, tshz3a, olig2, uncx, mafba, hoxd3a, auts2b, ptges3a, spry4, lrrtm1, egr2b, meis1b, lhx4, neurod4, raraa, lmx1bb, crabp2a, irx4b, hoxa2b, pax6a, myo15aa, dusp6,
sfrp5, lhx3, prdm14, dusp2, irx7, prox2, notum1a, chst11, hoxd4a, her4.1, gli1, auts2a, cdx4, tcf12, scube2, myod1, meis2a, neurog1, lbx2, irx4a, dla, lbx1b, etv5b, grapa, ascl1b,
hoxa3a, otpb, exd1, rgma, nkd1, hnf1ba, nav2b, gbx1, spry2, jag2b, irx3b, egr2a, lratb.1, fzd7b, sall1a, hes1, appb, lrrc23, hoxb1a, ier2b, kif15, gsx1, klhl25, bckdk, cdkl1,
epha4a, fgf8a, ebf2, scrt2, sox11a, hes3, hoxb2a, wnt4, nrbf2b, dtnba, prdm12b, fgf3, nr2f2, lmx1ba, sox3, her8a, fgfr1a, pax2a, cyp26c1, sox9b, gbx2, ascl1a, epha7, pou5f3, sox2,
atoh1a, ppp1r14ab, rhbdl3, tfap2b, rarab, lmo4la, sox11b, mn1b, tgif1, hs6st2, neo1a, uacab, sox9a, boc, sox19b, pax5, sfrp1a, meis3, snai1b, podxl, nr2f5, fscn1a, wnt7ab, hoxa4a, irx1b,
spry1, rnd1b, chrd, id2a, met, nr2f1a, msx3, her5, irx1a, etv4, foxa2, mych, foxb1a, hs6st1a, hs6st1b, hoxb3a, efnb2a, id:ibd3350, pax3a, dbx1a, zbtb16b, sema3d, her11, shha, mnx2a,
cyp26b1, sox19a, fbrsl1, ackr3b, wnt3a, rarga, crabp2b, lrrn1, pax3b, efna2a, slc16a2, col4a5, mdkb, pou3f1, uncx4.1, hgfb, irx3a, cers2a, fgfr2, egr1, zic3, znf703, cxcl12a, enc3

Identifier: ZFA:0007023
Parent terms: is a anatomical entity; is a portion of tissue; part of neural keel
Child terms with annotated genes: presumptive intervening zone (5); spinal cord neural keel (29); hindbrain neural keel (159)
